GO0043473 pigmentation
Homo sapiens, miEAA, miRWalk GO mature

microRNAs (59):
- hsa-miR-423-5p
- hsa-miR-221-3p
- hsa-let-7b-5p
- hsa-let-7a-5p
- hsa-miR-124-3p
- hsa-miR-222-3p
- hsa-miR-744-5p
- hsa-miR-1307-3p
- hsa-miR-26a-5p
- hsa-miR-449c-5p
- hsa-miR-182-5p
- hsa-miR-34c-5p
- hsa-miR-135a-5p
- hsa-miR-193b-3p
- hsa-miR-10b-5p
- hsa-miR-204-5p
- hsa-miR-429
- hsa-miR-545-3p
- hsa-miR-34a-5p
- hsa-miR-21-5p
- hsa-miR-93-5p
- hsa-let-7g-5p
- hsa-let-7c
- hsa-miR-34b-3p
- hsa-miR-181a-5p
- hsa-miR-17-5p
- hsa-miR-122-5p
- hsa-miR-20a-3p
- hsa-miR-484
- hsa-miR-181c-5p
- hsa-miR-30a-5p
- hsa-miR-378a-3p
- hsa-miR-20a-5p
- hsa-let-7c-5p
- hsa-miR-193a-3p
- hsa-miR-16-5p
- hsa-miR-92b-3p
- hsa-miR-370-3p
- hsa-miR-320b
- hsa-miR-203a-3p
- hsa-miR-145-5p
- hsa-miR-186-5p
- hsa-miR-155-5p
- hsa-miR-451a
- hsa-miR-148b-3p
- hsa-miR-138-5p
- hsa-miR-146b-5p
- hsa-miR-196a-5p
- hsa-miR-320a-3p
- hsa-miR-335-5p
- hsa-miR-34b-5p
- hsa-miR-98-5p
- hsa-miR-630
- hsa-miR-24-3p
- hsa-let-7f-5p
- hsa-miR-636
- hsa-miR-1-3p
- hsa-let-7e-5p
- hsa-miR-9-5p
